Compound: kinetin
Species: Homo sapiens
Database: DSigDB
Evidence: ChEMBL activity

Targets (1):
- TSHR (thyroid stimulating hormone receptor): Potency 5011.9 nM
